ASAH2B
Homo sapiens, miEAA, miRTarBase mature

microRNAs (22):
- hsa-miR-4519
- hsa-miR-6873-3p
- hsa-miR-6817-3p
- hsa-miR-7110-3p
- hsa-miR-4524a-5p
- hsa-miR-8485
- hsa-miR-374b-3p
- hsa-miR-4723-3p
- hsa-miR-6800-3p
- hsa-miR-6887-3p
- hsa-miR-6769b-3p
- hsa-miR-4274
- hsa-miR-603
- hsa-miR-3941
- hsa-miR-3183
- hsa-miR-6871-5p
- hsa-miR-342-3p
- hsa-miR-4524b-5p
- hsa-miR-329-3p
- hsa-miR-362-3p
- hsa-miR-1302
- hsa-miR-4298
